cellular catabolic process
Homo sapiens, Harmonizome dataset GO Biological Process Annotations 2015

The chemical reactions and pathways resulting in the breakdown of substances, carried out by individual cells. (Gene Ontology, GO_0044248)

Link: http://amigo.geneontology.org/amigo/term/GO:0044248
Set type: biological process

Genes (1280):
AADAT, AASS, ABAT, ABCD1, ABCD2, ABCD3, ABCE1, ABHD10, ABHD12, ABHD5, ABHD6, ABL1, ACAA1, ACAD11, ACAD8, ACADL, ACADM, ACADS, ACADSB, ACADVL, ACAT1, ACBD5, ACE, ACE2, ACER1,
ACHE, ACMSD, ACOD1, ACOT4, ACOT7, ACOT8, ACOX1, ACOX2, ACOX3, ACOXL, ACSF3, ACSL1, ADA, ADA2, ADAMTS12, ADAMTS13, ADAMTS9, ADH5, ADIPOQ, ADRB1, AFMID, AGAP3, AGL, AGO1, AGO3,
AGO4, AGXT, AGXT2, AHCY, AICDA, AIFM1, AKR1A1, AKR1B10, AKR1C3, AKR1D1, ALDH1L1, ALDH1L2, ALDH3B1, ALDH4A1, ALDH5A1, ALDH6A1, ALDH7A1, ALKBH1, ALLC, AMACR, AMBP, AMBRA1, AMDHD1, AMDHD2, AMFR,
AMPD3, AMT, ANAPC1, ANAPC10, ANAPC11, ANAPC2, ANAPC4, ANAPC5, ANAPC7, ANGPTL3, ANXA7, APC, APEX1, APEX2, APLF, APOA2, APOA5, APOB, APOBEC1, APOBEC2, APOBEC3C, APOBEC3F, APOBEC3G, APOBEC3H, APOC3,
APOE, APTX, ARG1, ARIH1, ARRB1, ARRB2, ARSA, ARSB, ASL, ASPA, ASPDH, ASRGL1, ATG10, ATG12, ATG14, ATG2A, ATG2B, ATG3, ATG4A, ATG4B, ATG4C, ATG4D, ATG5, ATG7, ATG9A,
ATM, ATXN3, ATXN3L, AUH, AURKA, AURKB, BAG6, BAP1, BCAN, BCAT1, BCAT2, BCKDHA, BCKDHB, BCKDK, BCO2, BDH1, BDH2, BECN1, BECN2, BFAR, BGN, BHMT, BIRC2, BLM, BLVRA,
BLVRB, BMAL1, BNIP1, BNIP3, BNIP3L, BTRC, BUB1B, BUB3, C9orf72, CACUL1, CAD, CAPN1, CASC3, CASP3, CAT, CBR3, CCNB1, CCNF, CCNH, CDA, CDC16, CDC20, CDC23, CDC26, CDC27,
CDC34, CDK1, CDK2, CDK5, CDK7, CDO1, CECR2, CHEK2, CHFR, CISD2, CIT, CLEC16A, CLN3, CLN6, CLN8, CLOCK, CNOT1, CNOT10, CNOT11, CNOT12, CNOT2, CNOT3, CNOT4, CNOT6, CNOT6L,
CNOT7, CNOT8, CNOT9, CNP, COLQ, COMT, COPS3, CPA2, CPN1, CPQ, CPS1, CPT1A, CPT1B, CPT1C, CPT2, CRAT, CRBN, CRMP1, CROT, CRYZ, CSAD, CSDE1, CSPG4, CSPG5, CTH,
CTIF, CTSH, CUL1, CUL2, CUL3, CUL4A, CUL4B, CUL5, CUL7, CUL9, CYCS, CYLD, CYP1A1, CYP1A2, CYP1B1, CYP24A1, CYP26A1, CYP26B1, CYP26C1, CYP27B1, CYP2A13, CYP2A6, CYP2A7, CYP2B6, CYP2C18,
CYP2C19, CYP2C8, CYP2C9, CYP2D6, CYP2E1, CYP2F1, CYP2J2, CYP2R1, CYP2S1, CYP2U1, CYP2W1, CYP39A1, CYP3A4, CYP3A5, CYP4A11, CYP4B1, CYP4F11, CYP4F12, CYP4F2, CYP4F3, DAB2IP, DAGLA, DAO, DAP, DBH,
DBT, DCLRE1A, DCLRE1C, DCN, DCP1A, DCP1B, DCP2, DCPS, DCTPP1, DDAH1, DDAH2, DDB1, DDB2, DDIT3, DDO, DDX6, DECR1, DEDD2, DENND3, DERA, DERL1, DERL2, DERL3, DFFA, DFFB,
DHX34, DICER1, DIO3, DIS3, DIS3L, DIS3L2, DLD, DLST, DMGDH, DNA2, DNAJB9, DNAJC10, DNASE1, DNASE1L1, DNASE1L2, DNASE1L3, DNASE2, DNASE2B, DNPH1, DPEP1, DPYD, DPYS, DPYSL2, DPYSL3, DPYSL4,
DPYSL5, DRAM1, DROSHA, DTD1, DTD2, DTL, DUOX1, DUOX2, DUT, DXO, ECE1, ECH1, ECHS1, ECI1, ECPAS, ECRG4, EDC3, EDC4, EDEM1, EDEM3, EHHADH, EI24, EIF3E, EIF4A1, EIF4A2,
EIF4A3, EIF4B, EIF4E, EIF4G1, ELAPOR1, ELOC, ENDOG, ENDOV, ENOSF1, ENPEP, ENPP1, ENPP2, ENPP3, ENPP4, ENPP7, ENTPD1, ENTPD2, ENTPD3, ENTPD4, EPG5, EPHX1, EPHX2, EPX, ERCC1, ERCC2,
ERCC3, ERCC4, ERCC5, ERCC8, ERI1, ERLIN1, ERLIN2, ERN1, ERN2, ESD, ETF1, ETFDH, ETHE1, EVA1A, EXO1, EXO5, EXOG, EXOSC1, EXOSC10, EXOSC2, EXOSC3, EXOSC4, EXOSC5, EXOSC6, EXOSC7,
EXOSC8, EXOSC9, FAAH, FABP4, FAF1, FAH, FAN1, FBH1, FBXL12, FBXL15, FBXL19, FBXL2, FBXL3, FBXL4, FBXL5, FBXL7, FBXO11, FBXO2, FBXO21, FBXO22, FBXO31, FBXO4, FBXO45, FBXO5, FBXO6,
FBXO7, FBXO8, FBXO9, FBXW11, FBXW4, FBXW5, FBXW7, FBXW9, FEN1, FGF23, FIS1, FMO4, FMOD, FNBP1L, FOXL2, FOXO1, FOXRED2, FTCD, FUNDC1, FUNDC2, FZR1, G6PC1, GAA, GABARAP, GABARAPL1,
GABARAPL2, GAD1, GAD2, GALC, GALNS, GALT, GBA1, GBA2, GBA3, GCAT, GCDH, GCSH, GDA, GEN1, GGT1, GK, GK2, GK5, GLA, GLB1, GLDC, GLS, GLUD1, GLUD2, GLUL,
GM2A, GNS, GOT1, GOT2, GPC1, GPD2, GPI, GPRASP1, GPT, GPT2, GPX1, GPX3, GPX4, GSK3A, GSPT1, GSPT2, GSTM1, GSTM2, GSTM3, GSTM4, GSTO1, GSTZ1, GTF2H1, GTF2H3, GTF2H4,
GYG1, GYG2, H1-0, HAAO, HACL1, HADH, HADHA, HADHB, HAL, HAO1, HAP1, HBB, HDAC6, HDC, HECTD3, HERPUD1, HEXA, HEXB, HGD, HIBADH, HIBCH, HINT1, HMGA2, HMGB1, HMGB2,
HMGCL, HMOX1, HMOX2, HNRNPD, HOGA1, HPD, HPRT1, HPSE, HSD17B10, HSD17B4, HSP90B1, HSPA5, HTRA2, HYAL1, HYAL4, IDE, IDNK, IDO1, IDO2, IDS, IDUA, IFI16, ILRUN, INPP5F, IRGM,
ISG15, ISG20, ITCH, ITGB4, ITPA, IVD, JKAMP, KAT5, KCTD10, KCTD13, KERA, KHSRP, KIF14, KIF16B, KLHL20, KLHL42, KMO, KPNA1, KPNB1, KYAT1, KYAT3, KYNU, LAMP1, LEP, LGMN,
LIG1, LIN28A, LIN28B, LIPC, LIPE, LIPG, LIX1L, LONP1, LPIN1, LPIN2, LPIN3, LPL, LPO, LRRK2, LRTOMT, LSM1, LSM2, LSM3, LSM4, LSM5, LSM6, LSM7, LTA4H, LUM, LYG1,
LYG2, MAD2L1, MAGEC2, MAGOH, MAN1B1, MANBA, MAOA, MAOB, MAP1LC3A, MAP1LC3B, MAP1LC3B2, MAP1LC3C, MAP1S, MAPDA, MARK2, MBD4, MCCC1, MCCC2, MCEE, MEIOB, MFN2, MGAM, MGAT1, MGLL, MGME1,
MIOX, MLH1, MLYCD, MMAA, MMUT, MNAT1, MPG, MPO, MPST, MRE11, MT3, MTA1, MTAP, MTPAP, MTRR, MUS81, MUTYH, MVB12A, MVB12B, NAALAD2, NAGA, NAGK, NANOS2, NAPEPLD, NBAS,
NBR1, NCAN, NCBP1, NCBP2, NDFIP1, NEDD4, NEDD4L, NEDD8, NEIL1, NEIL2, NEIL3, NEK2, NEU2, NEU3, NEU4, NFE2L2, NGLY1, NHLRC1, NME1, NOCT, NOS1, NOS2, NOS3, NPC1, NPL,
NPLOC4, NR1I2, NSFL1C, NT5C, NT5C1A, NT5C2, NT5C3A, NT5E, NT5M, NTHL1, NUB1, NUDT1, NUDT12, NUDT15, NUDT16, NUDT18, NUDT3, NUDT5, NUDT7, NUDT9, OAS2, OGA, OGDH, OGG1, OGN,
OMD, OPTN, OS9, OTC, OXCT1, OXCT2, PABPC1, PABPC4, PAH, PAIP1, PAN2, PAN3, PARK7, PARN, PATL1, PCBD1, PCBP2, PCCA, PCCB, PCNP, PCSK9, PCYOX1, PCYOX1L, PDE10A, PDE11A,
PDE1A, PDE1B, PDE2A, PDE3A, PDE3B, PDE4A, PDE4B, PDE4C, PDE4D, PDE5A, PDE7A, PDE7B, PDE8A, PDE8B, PDXP, PELO, PEX13, PEX2, PEX7, PGM1, PGM2, PHKA1, PHKA2, PHKB, PHKG1,
PHKG2, PHYH, PIK3C3, PIK3CB, PIK3R4, PINK1, PIPOX, PLA2G15, PLA2G4A, PLA2G4C, PLA2G4D, PLA2G4E, PLA2G4F, PLCG1, PLCG2, PLIN1, PLK1, PML, PNKP, PNLIPRP2, PNP, PNPLA2, PNPLA3, PNPLA8, PNPT1,
PNRC2, POLD1, POLR2D, POLR2G, PON1, PON2, PON3, POP1, POR, PPARD, PPAT, PPP1CA, PPP1CB, PPP1CC, PPP1R8, PPP2CA, PPP2CB, PPP2R1A, PPP2R2A, PPP2R5C, PPT1, PRDX1, PRDX2, PRDX3, PRDX6,
PRELP, PRIMA1, PRKAA1, PRKAA2, PRKACA, PRKACB, PRKACG, PRKN, PRODH, PRODH2, PRTFDC1, PSMA1, PSMA2, PSMA3, PSMA4, PSMA5, PSMA6, PSMA7, PSMA8, PSMB1, PSMB10, PSMB11, PSMB2, PSMB3, PSMB4,
PSMB5, PSMB6, PSMB7, PSMB8, PSMB9, PSMC1, PSMC2, PSMC3, PSMC4, PSMC5, PSMC6, PSMD1, PSMD10, PSMD11, PSMD12, PSMD13, PSMD14, PSMD2, PSMD3, PSMD4, PSMD5, PSMD6, PSMD7, PSMD8, PSMD9,
PSME1, PSME2, PSME3, PSME4, PSMF1, PTPN22, PTPN23, PTTG1, PXDN, PXDNL, PYGB, PYGL, PYGM, PYM1, QDPR, QPRT, RAB12, RAB1A, RAB1B, RAB24, RAB33B, RAB7A, RAD1, RAD23A, RAD23B,
RAD50, RAD51C, RAD52, RAD9A, RBBP8, RBCK1, RBM8A, RBX1, RC3H1, RENBP, RFFL, RGS19, RHBDD1, RIPK1, RLIM, RNASE2, RNASE3, RNASE6, RNASEH1, RNASEH2A, RNASEH2B, RNASEH2C, RNASET2, RNF103, RNF111,
RNF115, RNF121, RNF126, RNF168, RNF175, RNF185, RNF187, RNF20, RNF216, RNF34, RNF4, RNF40, RNF41, RNF43, RNF5, RNF6, RNF8, RNH1, RNPS1, RPA1, RPA2, RPA3, RPL10, RPL10A, RPL11,
RPL12, RPL13, RPL13A, RPL14, RPL15, RPL18, RPL18A, RPL19, RPL21, RPL22, RPL23, RPL23A, RPL24, RPL26, RPL26L1, RPL27, RPL27A, RPL28, RPL29, RPL3, RPL30, RPL31, RPL32, RPL34, RPL35,
RPL35A, RPL36, RPL36A, RPL37, RPL37A, RPL38, RPL39, RPL3L, RPL4, RPL41, RPL5, RPL6, RPL7, RPL7A, RPL8, RPL9, RPLP0, RPLP1, RPLP2, RPS10, RPS11, RPS12, RPS13, RPS14, RPS15,
RPS15A, RPS16, RPS17, RPS18, RPS19, RPS2, RPS20, RPS21, RPS23, RPS24, RPS25, RPS27, RPS27A, RPS28, RPS29, RPS3, RPS3A, RPS4X, RPS4Y1, RPS5, RPS6, RPS7, RPS8, RPS9, RPSA,
RUBCN, S100A8, S100A9, SAMHD1, SCP2, SDF2L1, SDS, SDSL, SEC61B, SEL1L, SELENOS, SESN2, SETMAR, SGPL1, SHMT1, SIAH1, SIAH2, SIAH3, SIRT1, SIRT2, SKP1, SKP2, SLC25A10, SLC25A17, SLC25A21,
SLC27A2, SLC27A4, SLC6A3, SLX4, SMARCAD1, SMG1, SMG5, SMG6, SMG7, SMG8, SMG9, SMPD1, SMPD3, SMPD4, SMPDL3A, SMPDL3B, SMUG1, SMURF1, SMURF2, SNX25, SORD, SPACA3, SPATA18, SPHK1, SPO11,
SPOP, SPOPL, SQOR, SQSTM1, SRD5A3, SRPX, STK11, STT3B, STUB1, SULT2A1, SUOX, SUPT20H, SUPV3L1, SYVN1, TAT, TATDN1, TATDN2, TATDN3, TBC1D17, TBC1D25, TBC1D5, TBL1X, TBL1XR1, TDG, TDO2,
TECPR1, TECPR2, TENT2, TENT4B, TET2, TFEB, TGFB1, TGFB1I1, THNSL2, THRAP3, TM9SF1, TMEM208, TMEM59, TMEM67, TMEM74, TNFAIP1, TOLLIP, TOM1L1, TOPORS, TOR1A, TPO, TPP1, TRAPPC8, TREH, TREX1,
TREX2, TRIM13, TRIM38, TRIM63, TRIM9, TRPC4AP, TSG101, TST, TTC3, TUT1, TUT4, TUT7, TYMP, UBA1, UBA52, UBA6, UBA7, UBAP1, UBB, UBC, UBD, UBE2A, UBE2B, UBE2C, UBE2D1,
UBE2D2, UBE2D3, UBE2E1, UBE2G1, UBE2G2, UBE2H, UBE2I, UBE2J1, UBE2J2, UBE2K, UBE2L3, UBE2L6, UBE2N, UBE2R2, UBE2S, UBE2U, UBE2V2, UBE2W, UBE3A, UBE4A, UBE4B, UBR1, UBR2, UBR3, UBR5,
UBXN1, UBXN11, UBXN2A, UBXN2B, UBXN8, UCHL1, UCHL3, UCHL5, UFD1, UGT1A1, UGT1A4, UHRF2, ULK3, UNG, UPB1, UPF1, UPF2, UPF3A, UPF3B, UPP1, UPP2, URAD, UROC1, USP1, USP10,
USP11, USP12, USP13, USP14, USP15, USP16, USP17L1, USP17L10, USP17L11, USP17L12, USP17L13, USP17L17, USP17L18, USP17L19, USP17L2, USP17L20, USP17L21, USP17L22, USP17L3, USP17L4, USP17L5, USP17L7, USP17L8, USP18, USP19,
USP2, USP20, USP21, USP22, USP24, USP25, USP26, USP27X, USP28, USP29, USP3, USP30, USP31, USP32, USP33, USP34, USP35, USP36, USP37, USP38, USP39, USP4, USP40, USP42, USP43,
USP44, USP45, USP46, USP47, USP48, USP49, USP5, USP50, USP51, USP53, USP54, USP6, USP7, USP8, USP9X, USP9Y, UVRAG, VCAN, VCP, VMP1, VPS28, VPS37A, VPS4A, VPS4B, VPS51,
WDFY3, WDR45, WDR45B, WFS1, WIPI1, WIPI2, WNT1, WWP1, WWP2, WWTR1, XBP1, XDH, XPA, XPC, XPNPEP1, XRCC3, XRN1, XRN2, YOD1, ZFP36, ZFP36L1, ZFP36L2, ZHX2, ZKSCAN3, ZMPSTE24,
ZNRF1, ZNRF3, ZPR1, ZRANB3, ZSWIM9
